Organism: Homo sapiens
Source: Harmonizome dataset HMDB Metabolites of Enzymes
Set type: metabolite
Association: protein-metabolite associations by manual literature curation
Measurement: association by literature curation

Genes (30):
- PLIN4 (perilipin 4)
- CEL (carboxyl ester lipase)
- CPT1B (carnitine palmitoyltransferase 1B)
- LPL (lipoprotein lipase)
- MOGAT3 (monoacylglycerol O-acyltransferase 3)
- MTTP (microsomal triglyceride transfer protein)
- APOC2 (apolipoprotein C2)
- PNLIPRP1 (pancreatic lipase related protein 1)
- PNLIP (pancreatic lipase)
- LIPE (lipase E, hormone sensitive type)
- PNPLA3 (patatin like domain 3, 1-acylglycerol-3-phosphate O-acyltransferase)
- PNLIPRP3 (pancreatic lipase related protein 3)
- P4HB (prolyl 4-hydroxylase subunit beta)
- GPAT3 (glycerol-3-phosphate acyltransferase 3)
- LIPA (lipase A, lysosomal acid type)
- DGAT2 (diacylglycerol O-acyltransferase 2)
- LIPG (lipase G, endothelial type)
- MOGAT1 (monoacylglycerol O-acyltransferase 1)
- MOGAT2 (monoacylglycerol O-acyltransferase 2)
- LIPC (lipase C, hepatic type)
- CPT2 (carnitine palmitoyltransferase 2)
- MGLL (monoglyceride lipase)
- PNLIPRP2 (pancreatic lipase related protein 2 (gene/pseudogene))
- DGAT1 (diacylglycerol O-acyltransferase 1)
- CES1 (carboxylesterase 1)
- PNPLA4 (patatin like domain 4, phospholipase and triacylglycerol lipase)
- LIPF (lipase F, gastric type)
- CPT1A (carnitine palmitoyltransferase 1A)
- PNPLA2 (patatin like domain 2, triacylglycerol lipase)
- PLB1 (phospholipase B1)

Set: TG(18:2(9Z,12Z)/20:0/20:0)[iso3]
Link: http://www.hmdb.ca/metabolites/HMDB05467
